# Autosomal Dominant Nocturnal Frontal Lobe Epilepsy

Organism: Homo sapiens
Source: Harmonizome dataset DisGeNET Gene-Disease Associations
Set type: disease
Association: gene-disease associations curated from genetic association studies
Measurement: genetic association by data aggregation from genome-wide association and other genetic association studies

Autosomal dominant nocturnal frontal lobe epilepsy (ADNFLE) is a seizure disorder characterized by intermittent dystonia and/or choreoathetoid movements that begin during sleep. The clusters of nocturnal motor seizures are often stereotyped and brief. (Orphanet Rare Disease Ontology, Orphanet_98784)

Genes (16):
CABP4, CHRFAM7A, CHRNA2, CHRNA3, CHRNA4, CHRNA5, CHRNA7, CHRNB2, CRH, DEPDC5, FGFR3, IGBP1, KCNQ2, KCNQ3, KCNT1, SCN1A

Link: https://www.disgenet.org/browser/0/1/0/C3696898
